MED12 (mediator complex subunit 12)
Homo sapiens, TFLink, small- and large-scale evidence

Targets (3296):
AAAS, AACS, AAMP, ABAT, ABCA13, ABCA3, ABCA5, ABCA6, ABCA8, ABCB1, ABCB9, ABCC1, ABCC10, ABCC11, ABCC5, ABCC8, ABCF3, ABHD12, ABHD12B, ABHD16A, ABHD17C, ABHD2, ABI2, ABI3BP, ABLIM3,
ABR, ABT1, ACAA1, ACADVL, ACAP2, ACBD4, ACBD6, ACBD7, ACD, ACE, ACHE, ACIN1, ACOX1, ACOXL, ACP1, ACP6, ACP7, ACSF3, ACSM3, ACSS2, ACTB, ACTG1, ACTL6A, ACTL6B, ACTN3,
ACTR2, ACVR1B, ACVR2B, ACVRL1, ACYP2, ADAM19, ADAM20, ADAMTS9, ADAMTSL5, ADAR, ADARB1, ADAT2, ADCY6, ADD3, ADGRD2, ADGRF1, ADGRG6, ADISSP, ADK, ADNP, ADO, ADORA1, ADTRP, AFF1, AGAP3,
AGBL2, AGO2, AGO4, AGR3, AGTPBP1, AGTR1, AHCYL2, AHI1, AHNAK, AHNAK2, AHRR, AHSA1, AHSA2P, AIM2, AJAP1, AJUBA, AKAP1, AKAP13, AKAP7, AKAP9, AKIRIN2, AKNAD1, AKR1B10, AKR1E2, AKT2,
AKT3, ALAD, ALDH1A3, ALDH3B2, ALG2, ALG3, ALG5, ALG8, ALK, ALKBH5, ALPG, ALPK1, ALYREF, AMER3, AMFR, AMN, AMOT, AMPD1, AMPH, AMY2B, AMZ2, ANAPC15, ANGPT1, ANK2, ANK3,
ANKAR, ANKDD1A, ANKHD1, ANKIB1, ANKRD11, ANKRD13D, ANKRD16, ANKRD17, ANKRD2, ANKRD23, ANKRD27, ANKRD28, ANKRD29, ANKRD34A, ANKRD36, ANKRD6, ANKS3, ANLN, ANO2, ANO4, ANTXR1, ANXA11, ANXA7, ANXA9, AOAH,
AOC1, AOPEP, AOX1, AP1G1, AP2S1, AP3M1, AP3S1, AP3S2, AP4B1, AP4E1, APBB3, APCDD1L, APEX1, APH1B, APOH, APOM, APPBP2, APRT, AQP5, ARAP1, ARAP3, AREL1, ARFGEF1, ARFRP1, ARGLU1,
ARHGAP1, ARHGAP15, ARHGAP17, ARHGAP4, ARHGEF10, ARHGEF11, ARHGEF17, ARHGEF19, ARHGEF2, ARHGEF4, ARID1A, ARID2, ARID4A, ARID5A, ARL10, ARL4A, ARL6, ARL8A, ARL8B, ARMC10, ARMC5, ARMH1, ARMH4, ARNT2, ARPC1B,
ARPC5, ARPC5L, ARPP19, ARPP21, ARRB2, ARRDC3, ARSB, ARSG, ASAP1, ASAP2, ASB13, ASCC2, ASH1L, ASNS, ASPDH, ASPSCR1, ASXL1, ASXL2, ATAD1, ATAD2, ATAT1, ATG12, ATG13, ATG16L2, ATG2B,
ATG3, ATG7, ATG9B, ATN1, ATOSA, ATP13A3, ATP13A4, ATP1A1, ATP2B2, ATP2C1, ATP5F1A, ATP5F1E, ATP5MC2, ATP5MF, ATP5MG, ATP5MJ, ATP6V0A4, ATP6V0D2, ATP6V0E2, ATP6V1A, ATP6V1C1, ATP6V1H, ATP8A2, ATP8B4, ATPAF1,
ATXN7, ATXN7L1, ATXN7L3, AUTS2, AXDND1, AZI2, AZIN1, B3GALT5, B4GALT3, B9D1, BACH1, BAD, BAHCC1, BAIAP2, BAIAP2L1, BAMBI, BANF1, BANP, BATF, BAZ1B, BAZ2B, BBOF1, BBS2, BCAP29, BCAR1,
BCAR3, BCAS1, BCAS2, BCAT2, BCKDK, BCL2L15, BCL7A, BCL7B, BCL7C, BCORL1, BCS1L, BDH1, BDKRB1, BEGAIN, BEST3, BFSP2, BIRC2, BIRC6, BIRC7, BLCAP, BLTP2, BLVRB, BLZF1, BMAL2, BMI1,
BMP1, BMPR2, BOC, BOLA1, BPTF, BRD4, BRD8, BRI3, BRINP2, BRIP1, BRPF3, BTBD7, BTBD9, BTF3, BTN2A2, BTN3A2, BTNL8, BUB1, BUB1B, BUD31, BZW1, C10orf55, C11orf98, C12orf57, C17orf75,
C18orf21, C19orf81, C19orf84, C1GALT1, C1orf141, C1orf174, C1orf56, C1orf87, C1QL4, C1QTNF1, C1QTNF6, C1QTNF8, C1QTNF9B, C22orf15, C2CD2, C3AR1, C3orf22, C3orf49, C4BPB, C4orf36, C6orf120, C6orf136, C8orf33, C8orf76, C9,
CA1, CA10, CAB39, CABLES1, CABP1, CACNA2D1, CACNB3, CACNB4, CACNG6, CACUL1, CADPS, CAGE1, CALB1, CALCR, CALHM4, CALM1, CALM2, CALM3, CALML5, CALN1, CALR, CALY, CAMK1, CAMK4, CAMP,
CAND1, CANX, CAPN1, CAPN7, CAPN8, CAPRIN1, CAPZA2, CARINH, CASD1, CASP1, CASP2, CASP3, CASP7, CASP8, CASQ1, CASS4, CAST, CASTOR3P, CAT, CATIP, CATSPER4, CATSPERB, CAV1, CBFA2T2, CBLL1,
CBX2, CBX4, CCAR1, CCDC125, CCDC138, CCDC14, CCDC148, CCDC152, CCDC181, CCDC182, CCDC183, CCDC187, CCDC198, CCDC200, CCDC33, CCDC43, CCDC47, CCDC59, CCDC71L, CCDC78, CCDC81, CCDC82, CCDC88C, CCL16, CCL28,
CCN5, CCND1, CCNE1, CCNG1, CCNI2, CCNK, CCNL1, CCNO, CCNP, CCNT2, CCNYL1, CCP110, CCR2, CCS, CCSER1, CD101, CD109, CD22, CD24, CD276, CD36, CD55, CD59, CD68, CD86,
CDC27, CDC42SE1, CDC42SE2, CDC45, CDC73, CDCA4, CDH23, CDH24, CDH26, CDH6, CDHR3, CDIPT, CDK13, CDK14, CDK18, CDK2AP1, CDK3, CDK5, CDK5RAP2, CDK6, CDK8, CDKL5, CDYL, CDYL2, CEACAM19,
CEACAM20, CEBPG, CELF1, CELF3, CELF5, CELSR1, CENPA, CENPP, CENPT, CEP112, CEP15, CEP350, CEP70, CEP72, CEP76, CEP95, CERS2, CFAP221, CFAP52, CFAP54, CFAP61, CFAP74, CFAP95, CFAP96, CFL1,
CFL2, CFLAR, CGN, CHCHD10, CHCHD5, CHCT1, CHD2, CHD3, CHD6, CHD7, CHD8, CHEK2, CHI3L1, CHIT1, CHKB, CHKB-CPT1B, CHMP3, CHPT1, CHRD, CHRDL2, CHRNA5, CHRNB4, CHST12, CHTF18, CHURC1,
CHURC1-FNTB, CIAO3, CIB4, CIBAR1, CIC, CIMAP1B, CIMIP5, CIMIP6, CIP2A, CIT, CITED2, CKAP5, CKB, CKS1B, CLASP1, CLCN1, CLCN7, CLDN24, CLDN4, CLDN7, CLEC12A, CLGN, CLIC1, CLIC5, CLIP2,
CLIP4, CLK2, CLK4, CLMN, CLN3, CLTC, CLUL1, CMAS, CMC4, CMIP, CMPK2, CMTR1, CMTR2, CNOT2, CNPPD1, CNPY2, CNST, CNTD1, CNTN1, CNTN4, CNTN6, CNTNAP5, COA4, COASY, COBLL1,
COCH, COG2, COG5, COL1A1, COL1A2, COL20A1, COL22A1, COL6A1, COL6A2, COLEC10, COLQ, COMMD10, COMMD9, COMT, COPS3, COPS6, COPS7B, COPS8, COPZ2, COQ2, COQ4, CORO1A, CORO1B, CORO1C, COX16,
COX5B, COX6B2, COX6C, COX7A2L, COXFA4L2, CPA4, CPAMD8, CPE, CPEB4, CPNE1, CPNE3, CPNE4, CPNE5, CPNE7, CPNE9, CPQ, CPSF1, CPSF3, CPSF4L, CPSF7, CPT1B, CRADD, CRB1, CRBN, CREBZF,
CRELD1, CRIP2, CRIP3, CRISPLD2, CRK, CRKL, CROT, CRTC2, CRX, CRYGN, CS, CSAD, CSDE1, CSHL1, CSK, CSKMT, CSNK1A1, CSNK1G1, CST11, CTBP1, CTBP2, CTC1, CTDSP1, CTDSPL, CTHRC1,
CTNNA1, CTNND1, CTPS1, CTSA, CTSB, CTSD, CTSE, CTSF, CTSS, CTTNBP2, CTXND2, CUEDC1, CUEDC2, CUL4A, CUX1, CWC25, CWC27, CWF19L1, CYB561, CYB5D2, CYB5R1, CYBC1, CYP19A1, CYP1A1, CYP1B1,
CYP24A1, CYP39A1, CYP51A1, CYREN, CYRIB, CYTH1, CYTH2, DAAM1, DAB2, DACT1, DAPK1, DARS1, DBF4, DBN1, DBNDD1, DBNDD2, DCAF11, DCAF13, DCAF17, DCAF5, DCAKD, DCBLD2, DCLRE1B, DCTN4, DCUN1D2,
DCXR, DDN, DDX20, DDX24, DDX39A, DDX41, DDX5, DDX54, DDX59, DECR1, DEDD, DEFB121, DENND10, DENND1A, DENND1B, DENND2B, DENND2C, DENND4A, DENND6A, DERL2, DESI1, DGAT2, DGKA, DGKH, DGLUCY,
DHFR2, DHODH, DHPS, DHTKD1, DHX32, DHX36, DHX38, DHX40, DHX58, DHX9, DICER1, DIO1, DIPK1A, DIS3L, DIS3L2, DLC1, DLD, DLG1, DLG2, DLG5, DLGAP1, DLK1, DLL1, DLL4, DLX3,
DMAP1, DMPK, DMTF1, DMXL2, DNAAF1, DNAAF4, DNAAF5, DNAH2, DNAH7, DNAJA4, DNAJB12, DNAJB13, DNAJB5, DNAJB6, DNAJC13, DNAJC18, DNAJC2, DNAJC4, DNAJC5G, DNAJC7, DNM1, DNM2, DNM3, DNMBP, DNMT3A,
DNPEP, DOCK2, DOCK4, DOCK6, DOK5, DOK7, DOLPP1, DPH1, DPP10, DPP3, DPP6, DPP8, DPY19L1, DPY19L4, DPYS, DPYSL5, DQX1, DRC4, DRC9, DRG2, DSCAM, DSCR4, DSCR8, DST, DTD2,
DTNB, DTNBP1, DTWD1, DTX2, DUOXA1, DUS1L, DUSP1, DUSP6, DYNC1H1, DYNC2I1, DYNLRB1, DYNLT2, DYNLT2B, DYRK1A, DYRK3, DZANK1, DZIP3, E2F7, EARS2, EBAG9, ECE2, ECHDC2, ECI1, ECM1, EDEM3,
EEA1, EED, EEF1AKMT4, EEF1AKMT4-ECE2, EEF1D, EEF1E1, EEF1E1-BLOC1S5, EEF2, EEFSEC, EEIG2, EFCAB3, EFHC1, EFNA5, EFS, EFTUD2, EGR1, EHBP1L1, EHMT1, EIF2AK1, EIF2AK3, EIF2AK4, EIF2D, EIF3E, EIF3F, EIF3I,
EIF4A1, EIF4A2, EIF4A3, EIF4E1B, EIF4E3, EIF4ENIF1, EIF4G1, ELAPOR1, ELAPOR2, ELF1, ELF3, ELMO3, ELMOD3, ELOA3DP, ELOB, ELOVL7, ELP2, EMC2, EMC3, EMC4, EML1, EMP3, ENAH, ENDOG, ENGASE,
ENO2, ENO3, ENTPD1, ENTPD3, ENTPD5, ENTREP3, EOGT, EP400, EPB41L1, EPB41L5, EPG5, EPHB3, EPHB4, EPPK1, EPS8, ERAP2, ERBB4, ERBIN, ERG, ERGIC1, ERGIC2, ERICH1, ERMARD, ERRFI1, ESD,
ESF1, ESR1, ESRP1, ESRRG, ESYT1, ETF1, ETFA, ETFBKMT, ETNK2, ETV5, ETV6, EVA1B, EVI2B, EVL, EVPL, EWSR1, EXD3, EXOC3, EXOC7, EXOSC4, EXOSC8, EXT2, EXTL3, EYS, EZH1,
FA2H, FAAP100, FABP9, FADS1, FADS2, FAIM, FAM110A, FAM117A, FAM120B, FAM153A, FAM171A1, FAM171B, FAM174B, FAM174C, FAM178B, FAM185A, FAM193B, FAM216A, FAM216B, FAM217A, FAM217B, FAM221B, FAM227B, FAM228B, FAM3B,
FAM43A, FAM53C, FAM89B, FAN1, FANCA, FANCC, FANCI, FANCM, FARP1, FARP2, FARSA, FASN, FASTKD4, FAT2, FAXDC2, FBH1, FBRS, FBRSL1, FBXL13, FBXL19, FBXL2, FBXL20, FBXL5, FBXL6, FBXO15,
FBXO24, FBXO27, FBXO9, FBXW10, FBXW10B, FBXW2, FCF1, FCHO1, FCHSD2, FCMR, FCRL3, FCRL4, FDFT1, FECH, FEM1C, FER, FERMT2, FERRY3, FETUB, FEZ2, FGD3, FGD4, FGF1, FGF17, FGF18,
FGF6, FGFBP2, FIBCD1, FIBP, FKBP4, FKBP9, FLOT2, FMN1, FMO1, FMO5, FNBP1, FNDC3B, FNDC7, FOLH1, FOLR1, FOS, FOXA1, FOXI3, FOXN3, FOXP1, FOXP2, FPGS, FRA10AC1, FRS3, FRY,
FSD1L, FTCD, FTSJ3, FUOM, FUS, FUT8, FYN, FZD2, FZD9, G2E3, G6PC3, GAA, GAB1, GABARAPL2, GABPB1, GABPB2, GADD45GIP1, GAK, GAL3ST3, GALC, GALNT11, GALNT12, GALNT14, GANC, GAPDH,
GARNL3, GART, GBA1, GBF1, GCC2, GCFC2, GCM2, GCNT2, GCSAML, GDPD5, GET1, GET4, GFAP, GFI1, GFPT2, GGA1, GGA2, GGT1, GH1, GIGYF1, GIN1, GIT2, GJA5, GJD3, GLB1,
GLB1L, GLIPR1L1, GLOD4, GLRX2, GLRX5, GLS, GLUL, GMDS, GNAI1, GNAL, GNAQ, GNAS, GNB5, GOLGB1, GOLPH3, GOLT1A, GON4L, GPAA1, GPALPP1, GPATCH2, GPATCH4, GPBP1L1, GPC2, GPD1, GPD1L,
GPD2, GPER1, GPHN, GPHRA, GPNMB, GPR137, GPR137C, GPR160, GPR37L1, GPR87, GPRC5B, GPX2, GRAMD2A, GRAMD2B, GRAP2, GREB1, GRHL2, GRIP2, GRK4, GRK6, GRM8, GSAP, GSDMD, GSDME, GSE1,
GSG1L, GSK3B, GSKIP, GSTM2, GSTM4, GSTO1, GSTP1, GSTZ1, GTF2I, GTF3A, GTF3C5, GTPBP10, GTSE1, GUCY2D, GZF1, H1-2, H1-3, H1-4, H1-5, H2AC11, H2AC12, H2AC14, H2AC20, H2AC21, H2AC4,
H2AC6, H2AC7, H2AJ, H2BC11, H2BC12, H2BC18, H2BC21, H2BC26, H2BC4, H2BC5, H2BC9, H3-3A, H3C1, H4C1, HACD3, HADH, HAGHL, HAL, HARS2, HAUS1, HBP1, HCFC1, HCN4, HDAC11, HDAC3,
HDAC5, HDAC7, HDAC9, HDHD3, HEATR3, HEATR5A, HECTD4, HECW2, HELB, HELQ, HELZ2, HEMGN, HERC3, HERPUD1, HES1, HEXD, HEXIM1, HGD, HHEX, HID1, HIGD2A, HILPDA, HINT1, HIPK1, HJV,
HK1, HK2, HLA-DMB, HLA-F, HMBOX1, HMCN1, HMCN2, HMG20A, HMG20B, HMGA2, HMGB2, HMGCLL1, HMGCS2, HMGXB3, HMOX2, HMSD, HNRNPAB, HNRNPH1, HNRNPK, HOGA1, HOOK2, HORMAD1, HOXA6, HOXA7, HOXC5,
HPD, HPS1, HRK, HS3ST3A1, HS3ST5, HSCB, HSPA14, HSPA1A, HSPA1B, HSPA1L, HSPA9, HSPBAP1, HTR2A, HTR3D, HTR5A, HYKK, HYPK, ID2, IDH3A, IER2, IER3IP1, IFFO2, IFRD1, IFT20, IFT25,
IFT38, IFT46, IFT56, IFT80, IGDCC3, IGDCC4, IGF1R, IGF2R, IGFBP4, IGFL4, IGHMBP2, IGHV1-18, IGHV1OR21-1, IGHV3-21, IGHV4-28, IGHV7-4-1, IGLV3-32, IGSF10, IGSF11, IKBKE, IKZF2, IL12A, IL16, IL17REL, IL18,
IL18R1, IL18RAP, IL19, IL1R2, IL20, IL36G, IL5RA, IMMP2L, IMPDH1, INAFM1, INPP4B, INPP5K, INSYN1, INSYN2A, INSYN2B, INTS12, INTS2, INTS6, INTS8, INVS, IPO11, IPO8, IQANK1, IQCB1, IQCE,
IQCK, IQSEC1, IRF1, IRF2BP2, IRF2BPL, IRX3, ISG20, ISL2, ISLR2, ISM1, IST1, ISYNA1, ITGB1, ITGB1BP1, ITGB5, ITM2C, ITPR1, ITPRID2, ITPRIP, IWS1, JADE2, JAG1, JAK2, JAKMIP2, JARID2,
JDP2, JPH3, JRK, JTB, JUND, KANK1, KANK2, KANK3, KANSL1L, KANSL2, KAT2A, KAT5, KAT6A, KAT7, KCNAB1, KCNB1, KCND3, KCNIP2, KCNJ15, KCNK10, KCNMB2, KCNMB4, KCNN3, KCNQ2, KCTD10,
KCTD11, KCTD13, KCTD15, KCTD16, KCTD6, KDM2A, KDM3B, KDM4A, KDM5B, KDM7A, KDSR, KEAP1, KIAA0319, KIAA0513, KIAA0753, KIAA1191, KIAA1217, KICS2, KIF12, KIF13A, KIF15, KIF20A, KIF21A, KIF22, KIF25,
KIF2A, KIF5B, KIR2DL4, KITLG, KIZ, KLC1, KLC4, KLF10, KLF13, KLF6, KLF7, KLHL12, KLHL24, KLHL25, KLHL36, KLHL42, KLK10, KLRC1, KLRG1, KMT2A, KMT2C, KMT2E, KMT5A, KPNA1, KPNB1,
KRABD3, KRI1, KRIT1, KRR1, KRT18, KRT2, KRT24, KRT26, KRT5, KRT78, KRT8, KRT80, KRT85, KRTAP10-5, KRTAP12-2, KSR1, KTN1, KXD1, L3HYPDH, LACTB2, LAD1, LAIR1, LAMA2, LAMA5, LAMB1,
LAMB4, LAMP1, LARGE2, LARP6, LAT2, LBX2, LCA5L, LCOR, LCORL, LCP1, LCP2, LDHA, LDHD, LDLRAD4, LEKR1, LEMD1, LEO1, LETMD1, LGALS1, LGALS3, LGALS4, LHPP, LHX1, LILRB3, LIMA1,
LIME1, LIMS1, LIN52, LIN7B, LINGO1, LIPH, LIX1L, LMBR1, LMCD1, LMF1, LMLN, LMNA, LMTK2, LNX1, LOC400499, LOC645967, LONP2, LOXHD1, LPIN1, LPL, LPO, LRCH1, LRCH3, LRCH4, LRFN5,
LRIG1, LRMDA, LRP12, LRP6, LRPAP1, LRPPRC, LRR1, LRRC15, LRRC25, LRRC28, LRRC3, LRRC37A3, LRRC42, LRRC70, LRRD1, LRRFIP2, LRRIQ1, LRRK2, LRWD1, LSM14B, LSM5, LSMEM1, LSR, LTBP3, LTBP4,
LTO1, LUC7L2, LYPD1, LYPD5, LYPD6B, LYPLAL1, LYRM4, LYSMD4, LZTR1, M6PR, MACIR, MAD1L1, MADD, MAEA, MAF1, MAFK, MAG, MAGI2, MAGI3, MAL, MAML3, MAMLD1, MAN2A2, MAN2B1, MAN2C1,
MANEAL, MAP1LC3B2, MAP2K3, MAP2K5, MAP3K11, MAP3K12, MAP3K14, MAP3K20, MAP3K3, MAP3K8, MAP3K9, MAP4K3, MAP6D1, MAPK3, MAPK6, MAPK9, MAPKAPK2, MAPKBP1, MARCHF5, MARCHF6, MARCO, MARK2, MARS1, MARVELD1, MAST1,
MAST3, MAT1A, MATCAP2, MATK, MATN2, MATR3, MAU2, MBD3, MBD5, MBNL1, MBOAT2, MBOAT7, MBTPS1, MCC, MCCC2, MCF2L, MCF2L2, MCL1, MCM4, MCM5, MCRIP2, MCRS1, MCTP1, MCUR1, MDGA1,
MDGA2, MDH2, MDK, MDM4, MDN1, MECOM, MED10, MED11, MED12, MED12L, MED13, MED13L, MED24, MED30, MED9, MEF2C, MEST, METRNL, METTL1, METTL25, METTL25B, METTL2A, METTL4, METTL6, METTL9,
MEX3A, MEX3B, MFGE8, MFN1, MFSD1, MFSD11, MFSD6, MGAT2, MGAT4A, MGAT4B, MGAT4C, MGLL, MGME1, MGRN1, MIA3, MICALL1, MICOS10, MICOS10-NBL1, MICU2, MIDN, MIEF2, MIER3, MILR1, MIMS1, MIPEP,
MIR9-1HG, MIS12, MIS18BP1, MITF, MIX23, MKRN1, MKRN2, MKS1, MLF2, MLPH, MLX, MLXIPL, MMP11, MMP16, MMS19, MNAT1, MOAP1, MOB3A, MOB4, MON2, MPHOSPH8, MPHOSPH9, MPLKIP, MPP1, MPP2,
MPP7, MPZL2, MRAS, MRC2, MRGBP, MRM3, MRNIP, MROH5, MRPL13, MRPL14, MRPL16, MRPL2, MRPL21, MRPL3, MRPL33, MRPL39, MRPL44, MRPL9, MRPS18C, MRPS31, MS4A14, MSI2, MT-ATP6, MT-ATP8, MT-ND4,
MT-ND5, MT-ND6, MTA1, MTARC1, MTBP, MTCH1, MTCH2, MTCP1, MTERF3, MTF2, MTFR1, MTFR2, MTHFD2L, MTHFS, MTHFSD, MTLN, MTNAP1, MTRFR, MTRR, MTSS1, MTURN, MTX2, MUC1, MUC20, MUC4,
MVD, MX2, MYB, MYC, MYEOV, MYG1, MYH9, MYL12A, MYLK, MYLK2, MYO15B, MYO1A, MYO1B, MYO5A, MYO5B, MYO5C, MYO7A, MYOF, MYOM1, MYRFL, MYZAP, MZB1, MZT2A, MZT2B, N4BP2L2,
NAA20, NAA50, NAA60, NAAA, NAB1, NAB2, NABP1, NABP2, NACC1, NAGK, NAMPT, NANOS3, NAP1L1, NAPEPLD, NAPG, NARF, NAV1, NAV3, NAXE, NBN, NBPF1, NCALD, NCAPD3, NCAPG2, NCBP2,
NCBP2AS2, NCBP3, NCF2, NCK2, NCOA2, NCOA3, NCSTN, NDST1, NDUFAB1, NDUFAF7, NDUFB3, NDUFB5, NDUFB9, NDUFS3, NDUFS7, NEB, NEBL, NECAB3, NEIL1, NELFCD, NEMF, NEMP1, NEU3, NEURL2, NEURL4,
NEXN, NF1, NFASC, NFAT5, NFATC2IP, NFATC3, NFE2L2, NFIA, NFIC, NFKB2, NFKBIA, NFKBID, NFKBIZ, NFS1, NFYC, NGEF, NHERF1, NHLRC3, NIBAN2, NICN1, NIF3L1, NINL, NIPSNAP1, NISCH, NIT2,
NKIRAS1, NKX2-5, NLE1, NLN, NLRP12, NLRP4, NMD3, NME1, NME2, NME7, NME9, NMRAL1, NMUR2, NNAT, NOCT, NOL11, NOL7, NOL8, NONO, NOP2, NOSIP, NOTCH2, NOX5, NPAS2, NPAS4,
NPC1, NPEPL1, NPEPPS, NPHP3, NPTN, NPTX2, NR0B2, NR1H3, NR2C1, NR2C2, NR3C2, NR4A2, NRBF2, NRBP1, NRCAM, NRG4, NRM, NRN1L, NRP1, NRXN3, NSD2, NSG2, NSL1, NSMAF, NSMCE2,
NSUN3, NT5C3A, NT5DC4, NTN1, NTN5, NTNG1, NUAK1, NUB1, NUBPL, NUCB2, NUCKS1, NUCLEOLIN, NUDT22, NUDT3, NUMA1, NUMB, NUMBL, NUP160, NUP62, NUP88, NUTF2, NXN, NXPE1, NXT1, NYNRIN,
OAF, OAZ1, OAZ3, OCC1, OCLN, ODF1, OGA, OGFOD3, OLAH, OLFML2B, OLFML3, OMG, OMP, OPA1, OPLAH, OR10A3, OR2A14, OR2AG1, OR2B2, OR51E1, OR7A5, ORC5, OS9, OSBPL1A, OSBPL7,
OSBPL8, OSBPL9, OSGEP, OSGIN1, OSGIN2, OTOF, OTOGL, OTUD7B, OVOL1, OXA1L, OXR1, P2RX4, P2RY14, P2RY2, P2RY6, P4HA1, P4HA3, PABPC1, PACS1, PAFAH1B2, PAG1, PAH, PAIP2B, PAK1, PALM2AKAP2,
PAM, PAM16, PAN2, PAPPA2, PARD3, PARD6A, PARD6B, PARN, PARP1, PARP10, PARP2, PARP4, PAWR, PAX1, PAX4, PAX6, PAX8, PAX9, PAXIP1, PBOV1, PC, PCBP1, PCBP3, PCCB, PCDH10,
PCDH7, PCDHB2, PCDHB5, PCGF1, PCGF2, PCID2, PCK1, PCLAF, PCLO, PCNX3, PCNX4, PCOLCE, PCSK2, PCYT1A, PCYT2, PDCD10, PDCD6IP, PDCL3, PDE11A, PDE1C, PDE2A, PDE4A, PDE4D, PDE6D, PDGFB,
PDIA4, PDK4, PDSS1, PDXDC1, PDXK, PDZD2, PDZD8, PDZD9, PDZK1, PDZRN3, PECAM1, PEDS1, PEDS1-UBE2V1, PELI2, PELP1, PER2, PEX1, PEX11B, PEX11G, PEX3, PEX39, PEX5L, PFAS, PFKFB2, PFKL,
PFKM, PFN2, PFN3, PFN4, PGAM1, PGK1, PGLYRP2, PGM2L1, PGP, PGR, PHACTR1, PHB1, PHB2, PHC1, PHC3, PHF12, PHF2, PHF21B, PHF23, PHKA2, PHLDA3, PHLDB1, PHLPP1, PHLPP2, PHTF1,
PHTF2, PHYHIPL, PI4KA, PI4KB, PIAS2, PIAS3, PICALM, PIEZO1, PIGH, PIGN, PIGP, PIGQ, PIH1D1, PIK3CG, PIK3R1, PIP5K1A, PIP5KL1, PITPNB, PIWIL4, PJA2, PKD1L2, PKD2, PKD2L2, PKMYT1, PKN1,
PKN3, PKP2, PKP4, PLAAT1, PLCB1, PLCG1, PLCG2, PLCZ1, PLD1, PLD2, PLD6, PLEC, PLEKHA6, PLEKHB2, PLEKHG2, PLEKHG5, PLEKHG7, PLEKHH1, PLEKHH3, PLEKHM3, PLEKHO1, PLIN2, PLK1, PLK2, PLPBP,
PLPP2, PLS1, PLSCR3, PLXNA4, PLXNB1, PLXNB2, PLXNB3, PLXNC1, PM20D1, PMEPA1, PMF1, PML, PNKD, PNLIPRP1, PNLIPRP3, PNMA1, PNMT, PNN, PNP, PNPLA6, PNPLA8, PNRC2, POC1B, PODXL, POFUT3,
POFUT4, POGZ, POLA2, POLD3, POLDIP3, POLE2, POLE4, POLL, POLR2H, POLR2J3, POLR3A, POLR3E, POLR3F, POLR3GL, POM121L2, POMT1, POMT2, POP4, POPDC2, POR, POT1, POU1F1, POU2F3, POU5F1, POU6F1,
PPARG, PPARGC1A, PPCDC, PPFIA1, PPFIA2, PPFIA3, PPFIA4, PPID, PPIG, PPIL3, PPIP5K2, PPM1A, PPM1E, PPM1F, PPME1, PPP1CA, PPP1R12A, PPP1R12B, PPP1R15B, PPP1R36, PPP1R37, PPP1R3A, PPP1R3D, PPP1R9A, PPP2R2B,
PPP2R2C, PPP2R3A, PPP2R3C, PPP2R5C, PPP2R5E, PPP3CA, PPP4R3B, PPP6R3, PPT2, PRAC1, PRAC2, PRAG1, PRCC, PRDM11, PRDM15, PRDM8, PRELID1, PRELP, PRF1, PRICKLE1, PRIM1, PRIMPOL, PRKAB2, PRKACB, PRKAG1,
PRKAG2, PRKAR2B, PRKCH, PRKCI, PRKD2, PRKD3, PRKRIP1, PRMT7, PRORP, PROSER1, PROX1, PRPF39, PRPF40B, PRPSAP1, PRPSAP2, PRRG2, PRRT1, PRRT2, PRRX1, PRSS12, PRSS16, PRSS23, PRUNE1, PRUNE2, PSAPL1,
PSIP1, PSMA4, PSMA5, PSMA6, PSMC2, PSMC5, PSMD2, PSMD6, PSME4, PSMG1, PSMG2, PSPC1, PSTPIP2, PTBP3, PTCH1, PTDSS1, PTGS2, PTK6, PTK7, PTMA, PTPN12, PTPN18, PTPN2, PTPN21, PTPN22,
PTPRF, PTPRG, PTPRH, PTPRR, PUDP, PUM2, PVRIG, PWWP2A, PXDNL, PXN, PYGL, PYGM, QKI, QPCTL, R3HDM1, RAB11A, RAB11FIP5, RAB24, RAB26, RAB27B, RAB30, RAB3IL1, RAB3IP, RAB40B, RAB40C,
RAB44, RAB6B, RAB7A, RABEPK, RAC3, RACGAP1, RAD23B, RAD51AP1, RAD51B, RAD51C, RADIL, RALBP1, RALGAPA1, RALGAPA2, RAMAC, RANBP17, RAP1B, RAPGEF3, RAPGEFL1, RARA, RARS1, RASA2, RASA4, RASL10B, RASSF1,
RBBP5, RBBP7, RBBP8, RBBP9, RBFOX3, RBIS, RBM15, RBM17, RBM20, RBM23, RBM25, RBM39, RBM4, RBM47, RBM48, RBM4B, RBMS1, RBPMS, RBPMS2, RCAN2, RCCD1, RCOR3, RD3L, RECQL4, RECQL5,
REEP2, REEP5, RELA, RELB, RELCH, RELL2, RELN, REPIN1, RERG, RETSAT, RFC2, RFC4, RFTN1, RFWD3, RFX1, RFX5, RGL2, RGS10, RGS13, RGS18, RGS22, RGS3, RGS9, RGS9BP, RGSL1,
RHBDD1, RHBDD3, RHCG, RHEB, RHEX, RHOBTB1, RHOBTB3, RHOC, RHOG, RIC8B, RILP, RILPL1, RIMS2, RING1, RINT1, RIOK1, RIPOR1, RIPOR3, RLIG1, RMDN1, RMND5B, RNF103, RNF13, RNF130, RNF17,
RNF19A, RNF19B, RNF2, RNF207, RNF213, RNF216, RNF223, RNF32, RNF43, RNFT1, RNPS1, RO60, ROMO1, ROR2, RORB, RP9, RPGRIP1, RPH3AL, RPL15, RPL17, RPL17-C18orf32, RPL18A, RPL21, RPL22L1, RPL24,
RPL26L1, RPL28, RPL30, RPL36AL, RPL37A, RPL38, RPL39, RPP30, RPRD2, RPS15A, RPS19, RPS6KA5, RPS6KB1, RPS6KL1, RPS7, RPTOR, RPUSD1, RRBP1, RRP15, RSAD1, RSBN1, RSF1, RSPO2, RTEL1, RTKN2,
RTN1, RUBCN, RUBCNL, RUNDC3B, RUSC2, RUSF1, RXFP1, RXYLT1, RYK, S100A1, S100A13, SAC3D1, SACK1A, SACM1L, SAMD11, SAMD3, SAMTOR, SANBR, SAP130, SAP30BP, SAR1A, SAR1B, SARM1, SARS1, SATB1,
SATB2, SAXO5, SAXO6, SBK2, SBNO2, SCAPER, SCARB1, SCARF1, SCG3, SCGB1D2, SCNN1A, SCRN1, SCYL1, SDHAF2, SDK1, SDSL, SEC11A, SEC11C, SEC14L1, SEC14L2, SEC16A, SEC22B, SEC23A, SEC23B, SEC24C,
SEC61B, SECISBP2, SEH1L, SEL1L, SEL1L2, SEL1L3, SELENOM, SELENOT, SELENOW, SELPLG, SEMA3B, SEMA3C, SEMA3E, SEMA4C, SEMA4D, SEMA5A, SEMA6C, SENP1, SENP2, SENP6, SEPSECS, SEPTIN5, SEPTIN8, SEPTIN9, SERGEF,
SERINC2, SERINC4, SERP1, SERPINB10, SERPINB13, SERPINB2, SERPINB6, SERPINB9, SERPINE1, SERPINI1, SESN2, SET, SETD3, SETD5, SETD6, SETDB1, SF1, SF3B1, SF3B2, SF3B6, SFI1, SFT2D2, SFT2D3, SFTPD, SFXN4,
SGSM2, SH2B1, SH2B3, SH3BGR, SH3BP2, SH3BP4, SH3BP5, SH3PXD2A, SH3RF1, SH3RF2, SH3YL1, SHANK2, SHARPIN, SHE, SHISA2, SHLD3, SHMT2, SHROOM1, SIKE1, SIL1, SINHCAF, SIPA1L1, SIRT1, SIRT5, SIRT7,
SIX1, SIX4, SKA1, SKIC2, SKIC8, SKIL, SKP2, SLAMF7, SLBP, SLC10A5, SLC11A2, SLC12A8, SLC12A9, SLC13A5, SLC14A1, SLC16A6, SLC17A2, SLC1A3, SLC1A4, SLC22A23, SLC24A4, SLC25A30, SLC25A36, SLC25A39, SLC25A40,
SLC25A44, SLC26A3, SLC26A4, SLC27A2, SLC27A3, SLC27A6, SLC29A1, SLC2A11, SLC2A13, SLC2A3, SLC30A2, SLC30A3, SLC30A5, SLC31A2, SLC35A4, SLC35A5, SLC35D4, SLC35F5, SLC36A3, SLC37A1, SLC37A2, SLC37A3, SLC38A10, SLC38A2, SLC38A6,
SLC39A1, SLC39A10, SLC39A13, SLC39A6, SLC39A7, SLC41A1, SLC44A1, SLC45A3, SLC46A3, SLC4A10, SLC4A1AP, SLC4A2, SLC52A2, SLC5A2, SLC6A6, SLC7A14, SLC7A6, SLC7A6OS, SLC8B1, SLC9C2, SLC9D1, SLCO3A1, SLIRP, SLIRP-OT1, SMAD1,
SMAD2, SMAD3, SMAD7, SMAP2, SMARCA4, SMARCD2, SMC4, SMCHD1, SMCP, SMG1, SMG6, SMG7, SMG8, SMIM3, SMPD4, SMURF2, SNAPC5, SNCAIP, SNCB, SND1, SNRK, SNRNP35, SNRPC, SNRPD2, SNRPF,
SNRPG, SNTB1, SNTN, SNX10, SNX25, SNX27, SNX31, SNX8, SOCS4, SOCS7, SORBS2, SORL1, SOS1, SOS2, SP1, SP3, SPACA6, SPAG1, SPAG17, SPAM1, SPART, SPATA17, SPATS2L, SPDL1, SPEF2,
SPEG, SPG7, SPIN1, SPINK4, SPINK5, SPINT2, SPMIP11, SPNS1, SPNS2, SPOCK1, SPPL2A, SPRR1B, SPRYD3, SPTAN1, SPTBN2, SPTBN4, SPTLC3, SPTSSB, SQLE, SRA1, SRCAP, SREK1IP1, SRF, SRGAP1, SRGAP3,
SRI, SRPK2, SRPRB, SRR, SRRM2, SRRT, SRSF1, SRSF2, SRSF5, SSB, SSBP1, SSBP2, SSBP4, SSH1, SSH2, SSPOP, SSR3, SSTR1, SSTR5, ST3GAL4, ST3GAL6, ST6GAL1, ST6GAL2, ST6GALNAC4, ST7,
ST8SIA1, STAB2, STAMBPL1, STARD10, STARD4, STAT1, STAT2, STAT3, STAU1, STIM1, STING1, STK10, STK16, STMN3, STMP1, STN1, STOML3, STRA6, STRADA, STRN3, STRN4, STT3B, STX16, STX16-NPEPL1, STX18,
STX1A, STX8, STXBP4, STXBP5L, STYXL1, SUCLG1, SUCO, SUGCT, SUGP1, SULT2B1, SUMO1, SUMO3, SUN1, SUN3, SUPT3H, SUPT4H1, SUPT7L, SUSD3, SV2C, SVIL, SVOPL, SYCE1L, SYCE2, SYCP1, SYCP2,
SYK, SYMPK, SYNE2, SYNE3, SYNGR1, SYNPR, SYPL1, SYT1, SYT12, SYT16, SYT17, SYT5, SYT6, SYT8, SYTL2, TACO1, TACR2, TADA3, TAF13, TAF15, TAF2, TAF6, TAF7, TAF9, TAFA2,
TAFA4, TAFAZZIN, TAMM41, TANC2, TANGO6, TARDBP, TASOR2, TASP1, TATDN1, TATDN2, TATDN3, TAX1BP1, TBC1D1, TBC1D10A, TBC1D19, TBC1D31, TBC1D4, TBC1D9B, TBCCD1, TBCD, TBK1, TBL1XR1, TBX2, TCF25, TCF4,
TCFL5, TCHH, TCHHL1, TCHP, TCIRG1, TCP11L2, TDG, TDRD10, TDRD7, TDRKH, TECPR2, TECR, TEN1, TENM4, TES, TESC, TESK1, TEX14, TEX2, TEX35, TEX38, TEX9, TFAP2A, TFAP2C, TFAP4,
TFDP2, TFEB, TFF1, TFG, TFPI2, TFRC, TG, TGIF1, TGM2, TH, THADA, THAP2, THAP5, THBS3, THEM4, THOC1, THOC3, THOC7, THSD4, THUMPD1, THUMPD2, TIMM21, TIMM22, TIMM44, TINAG,
TINAGL1, TIPARP, TJAP1, TJP2, TK2, TKTL1, TLCD2, TLE3, TLE4, TLK1, TLK2, TM4SF18, TM4SF19, TM7SF2, TMA16, TMBIM4, TMC4, TMCO1, TMEM107, TMEM121B, TMEM123, TMEM127, TMEM130, TMEM131, TMEM134,
TMEM139, TMEM141, TMEM150A, TMEM161B, TMEM167B, TMEM168, TMEM178B, TMEM182, TMEM183A, TMEM187, TMEM210, TMEM212, TMEM219, TMEM229A, TMEM229B, TMEM234, TMEM238, TMEM243, TMEM250, TMEM267, TMEM38B, TMEM41A, TMEM44, TMEM60, TMEM63B,
TMEM67, TMEM69, TMEM81, TMEM87A, TMEM8B, TMEM97, TMOD2, TMOD3, TMPRSS3, TMPRSS4, TMT1A, TMTC2, TMX4, TNF, TNFAIP1, TNFAIP2, TNFRSF19, TNFSF10, TNFSF18, TNIP1, TNK2, TNNT2, TNPO1, TNRC18, TNRC6A,
TNS1, TNS2, TOB1, TOM1L2, TOMM20L, TOP2A, TOR1AIP2, TOR1B, TOX2, TP53, TP53INP1, TPD52, TPD52L2, TPM1, TPR, TPRG1, TRA2B, TRAF3, TRAF3IP2, TRAF4, TRAPPC12, TRAPPC13, TRAPPC2L, TRAV13-1, TRBV10-1,
TRBV14, TRBV27, TRBV5-1, TRGJ1, TRGJP1, TRGJP2, TRHDE, TRIB1, TRIB3, TRIM11, TRIM14, TRIM33, TRIM37, TRIM39, TRIM4, TRIM45, TRIM52, TRIM6, TRIM6-TRIM34, TRIOBP, TRIP11, TRIP6, TRIR, TRMT1, TRMT1L,
TRMT5, TRNT1, TRPM2, TRPM7, TRPV2, TRPV4, TRRAP, TRUB2, TSC22D1, TSC22D4, TSEN15, TSEN2, TSEN34, TSFM, TSHZ2, TSKU, TSLIG1, TSLIG3A, TSNARE1, TSPAN10, TSPAN12, TSPAN19, TSPAN3, TSPAN31, TSPAN5,
TSPAN8, TSPOAP1, TSSK3, TSTD2, TTBK2, TTC14, TTC23, TTC6, TTC8, TTC9, TTC9C, TTF2, TTLL12, TTLL5, TTLL6, TTPA, TUBA1A, TUBA1B, TUBA1C, TUBB2A, TUBD1, TUFM, TUT7, TWF1, TWF2,
TWSG1, TXK, TXNDC16, TXNDC17, TXNDC5, TXNL4B, TXNRD1, UACA, UBA52, UBAP1L, UBAP2L, UBC, UBE2D1, UBE2D3, UBE2E1, UBE2E3, UBE2I, UBE2L5, UBE2O, UBE2T, UBE2Z, UBE3B, UBE3C, UBE4B, UBFD1,
UBL7, UBR2, UBR5, UBR7, UBTD1, UBTF, UCHL5, UCKL1, UFD1, UFSP2, UGGT1, UGP2, UGT1A1, UIMC1, UMODL1, UNC119, UNC13C, UNC79, UNC93B1, UNG, UNKL, UPF1, UPF3B, UPK3BL1, UQCC1,
UQCC6, UQCRC2, USF2, USF3, USP13, USP15, USP17L18, USP17L24, USP3, USP31, USP32, USP38, USP39, USP44, USP7, USP8, VAMP8, VANGL1, VAPA, VASN, VAT1, VAV3, VCAN, VDAC1, VDR,
VEPH1, VEZF1, VEZT, VGF, VGLL4, VIPAS39, VMP1, VPS13A, VPS13B, VPS26B, VPS26C, VPS28, VPS36, VPS37B, VPS45, VPS50, VPS52, VPS53, VRK1, VRK3, VRTN, VTCN1, VTI1B, VTN, VWA2,
VWA3B, WARS1, WASHC2C, WASHC5, WASL, WDHD1, WDR25, WDR27, WDR38, WDR48, WDR55, WDR59, WDR72, WDR76, WDR83, WDR83OS, WDR89, WDSUB1, WFDC3, WFDC8, WHR1, WIPI1, WIZ, WNK4, WNT7B,
WRAP53, WSB2, WSCD2, WWC1, WWOX, WWP1, WWP2, WWTR1, XBP1, XIAP, XKR7, XPC, XPO1, XPO5, XPO7, XPR1, XRCC2, XRCC3, XRCC6, XRRA1, XXYLT1, YAE1, YBX2, YEATS4, YES1,
YPEL1, YTHDF2, YWHAZ, ZBTB1, ZBTB10, ZBTB12, ZBTB35, ZBTB38, ZBTB49, ZBTB7C, ZBTB9, ZC3H10, ZC3H11A, ZC3H18, ZC3H6, ZC3H7B, ZC3H8, ZCCHC10, ZCCHC14, ZCCHC2, ZCCHC4, ZCCHC9, ZCRB1, ZCWPW1, ZDHHC19,
ZDHHC23, ZDHHC4, ZDHHC7, ZFAND1, ZFC3H1, ZFP1, ZFP2, ZFP36, ZFP36L1, ZFP41, ZFPM1, ZFPM2, ZFYVE1, ZGPAT, ZMIZ2, ZMYM5, ZMYND11, ZMYND8, ZNF12, ZNF138, ZNF142, ZNF165, ZNF169, ZNF174, ZNF19,
ZNF200, ZNF217, ZNF223, ZNF23, ZNF230, ZNF232, ZNF24, ZNF254, ZNF277, ZNF280D, ZNF282, ZNF283, ZNF3, ZNF302, ZNF311, ZNF316, ZNF354C, ZNF366, ZNF394, ZNF407, ZNF408, ZNF410, ZNF420, ZNF429, ZNF43,
ZNF430, ZNF431, ZNF442, ZNF518A, ZNF572, ZNF574, ZNF581, ZNF584, ZNF594, ZNF614, ZNF641, ZNF653, ZNF668, ZNF687, ZNF688, ZNF7, ZNF706, ZNF710, ZNF714, ZNF732, ZNF782, ZNF783, ZNF793, ZNF808, ZNF814,
ZNF821, ZNF83, ZNF839, ZNF844, ZNF845, ZNF862, ZNFX1, ZNRF1, ZNRF2, ZP3, ZRANB3, ZSCAN1, ZSCAN10, ZSCAN21, ZSCAN25, ZSCAN31, ZSCAN32, ZSWIM7, ZSWIM8, ZXDC, ZYX
